Organism: Gallus gallus
Source: Gene Ontology annotations
Aspect: biological process
Evidence codes: IBA biological aspect of ancestor; IEA electronic annotation

Genes annotated directly (3):
- FBXO5 (F-box protein 5): involved in, IBA; IEA
- RAD21 (RAD21 cohesin complex component): involved in, IEA
- USP44 (ubiquitin specific peptidase 44): involved in, IEA

Further genes annotated to more specific terms (17):
ATM, BUB1, BUB1B, GSG2, KLHL22, KNTC1, MAD1L1, MAD2L1, PLK1, SPDL1, TEX14, TPR, TRIP13, TTK, ZNF207, ZW10, ZWILCH

GO term: negative regulation of mitotic metaphase/anaphase transition
Any process that stops, prevents, or reduces the frequency, rate or extent of the cell cycle process in which a cell progresses from metaphase to anaphase during mitosis, triggered by the activation of the anaphase promoting complex by Cdc20/Sleepy homolog which results in the degradation of Securin.
Identifier: GO:0045841
Synonyms: down regulation of mitotic metaphase/anaphase transition; down-regulation of mitotic metaphase/anaphase transition; downregulation of mitotic metaphase/anaphase transition
Parent terms: is a regulation of mitotic metaphase/anaphase transition; is a negative regulation of mitotic nuclear division; is a negative regulation of mitotic cell cycle phase transition; is a negative regulation of metaphase/anaphase transition of cell cycle; is a negative regulation of mitotic sister chromatid separation
Regulates: negatively regulates metaphase/anaphase transition of mitotic cell cycle
Child terms with annotated genes: mitotic spindle assembly checkpoint signaling (17)
